Organism: Mus musculus
Source: miEAA, miRWalk GO mature

microRNAs (15):
- mmu-miR-124-3p
- mmu-miR-17-5p
- mmu-miR-181a-5p
- mmu-miR-1a-3p
- mmu-miR-206-3p
- mmu-miR-223-3p
- mmu-miR-26a-5p
- mmu-miR-30e-5p
- mmu-miR-324-3p
- mmu-miR-340-5p
- mmu-miR-362-5p
- mmu-miR-425-5p
- mmu-miR-758-3p
- mmu-miR-7b-5p
- mmu-miR-9-5p

microRNA set: GO0048487 beta tubulin binding
